Organism: Schizosaccharomyces pombe
Source: PomBase single-locus phenotype annotations

Genes whose perturbation gives this phenotype (2):
- nuc2 (anaphase-promoting complex TPR lobe subcomplex subunit Apc3): nuc2-663 (amino_acid_mutation, Not assayed or wild type, Western blot assay) PMID:9614176
- rum1 (CDK inhibitor Rum1): rum1delta (deletion, Western blot assay) PMID:9614176

Phenotype: increased protein level during cellular response to pheromone
A cell phenotype in which the amount of protein measured in a cell during a cellular response to a pheromone is higher than normal. Total protein or a specific protein may be affected.
Identifier: FYPO:0001220
Synonyms: increased protein level during cellular response to pheromone during vegetative growth
Parent terms: is a increased protein level
